Relations of Homo sapiens LPAL2 in curated interaction databases, through Pathway Commons

LPAL2 interacts with CASP6 (IntAct) [PMID 32814053]; CCK (IntAct) [PMID 32814053]; CLSTN1 (IntAct) [PMID 32814053]; HIP1 (IntAct) [PMID 32814053]; RAN (IntAct) [PMID 32814053]; VAC14 (IntAct/BioGRID) [PMID 25416956].